Organism: Candida parapsilosis CDC317
Source: Gene Ontology annotations
Aspect: molecular function
Evidence codes: IEA electronic annotation

Genes annotated directly: enables, IEA (9):
- PCL7 (Pcl7p)
- CPAR2_102210 (uncharacterized protein)
- PCL5 (Pcl5p)
- CDC37 (Cdc37p)
- PCL1 (Pcl1p)
- CPAR2_600740 (uncharacterized protein)
- CLG1 (Clg1p)
- CPAR2_400250 (uncharacterized protein)
- PCL2 (cyclin)

GO term: protein kinase binding
Binding to a protein kinase, any enzyme that catalyzes the transfer of a phosphate group, usually from ATP, to a protein substrate.
Identifier: GO:0019901
Parent terms: is a kinase binding
